Gene list: Metals
Species: Homo sapiens
Database: Harmonizome dataset CTD Gene-Chemical Interactions
Description: An atom of an element that exhibits typical metallic properties, being typically shiny, with high electrical and thermal conductivity. (Chemical Entities of Biological Interest Ontology, CHEBI_33521)
Link: http://ctdbase.org/detail.go?type=chem&acc=D008670
Set type: chemical
Association: gene-chemical associations by manual literature curation
Measurement: association by literature curation

Genes (7):
APEX1 ERCC1 ERCC4 GSTM1 IL1B OGG1 SLC11A2
